Organism: Mus musculus
Source: Alliance of Genome Resources disease annotations
Evidence codes: IEA electronic annotation; TAS traceable author statement

Associated genes (56):
- Havcr1 (hepatitis A virus cellular receptor 1): marker via orthology, IEA based on HAVCR1 (Hsa)
- Serpinb7 (serine (or cysteine) peptidase inhibitor, clade B, member 7): implicated via orthology, IEA based on SERPINB7 (Hsa)
- Agtr1a (angiotensin II receptor, type 1a): marker via orthology, IEA based on AGTR1 (Hsa)
- Timd2 (T cell immunoglobulin and mucin domain containing 2): marker via orthology, IEA based on HAVCR1 (Hsa)
- Sell (selectin, lymphocyte): marker via orthology, IEA based on SELL (Hsa)
- Fn1 (fibronectin 1): marker via orthology, IEA based on FN1 (Hsa)
- Fcgr4 (Fc receptor, IgG, low affinity IV): implicated via orthology, IEA based on FCGR3A (Hsa)
- Fas (Fas cell surface death receptor): implicated via orthology, IEA based on Fas (Rno)
- Il18 (interleukin 18): marker via orthology, IEA based on IL18 (Hsa)
- Acsm3 (acyl-CoA synthetase medium-chain family member 3): implicated via orthology, IEA based on ACSM3 (Hsa)
- Timd5 (T cell immunoglobulin and mucin domain containing 5): marker via orthology, IEA based on HAVCR1 (Hsa)
- Ccl20 (C-C motif chemokine ligand 20): marker via orthology, IEA based on CCL20 (Hsa)
- Shh (sonic hedgehog signaling molecule): marker via orthology, IEA based on SHH (Hsa)
- Cfb (complement factor B): marker via orthology, IEA based on CFB (Hsa) | implicated via orthology, IEA based on CFB (Hsa)
- Mmp14 (matrix metallopeptidase 14 (membrane-inserted)): marker via orthology, IEA based on Mmp14 (Rno)
- Tnfsf13b (tumor necrosis factor (ligand) superfamily, member 13b): implicated, TAS (Tg(Tnfsf13b)1Fma) PMID:21881212
- Add1 (adducin 1): implicated via orthology, IEA based on ADD1 (Hsa)
- Lcn2 (lipocalin 2): marker via orthology, IEA based on LCN2 (Hsa)
- Mir20a (microRNA 20a): marker via orthology, IEA based on MIR20A (Hsa)
- Pde5a (phosphodiesterase 5A, cGMP-specific): implicated via orthology, IEA based on PDE5A (Hsa)
- Tnfrsf1a (tumor necrosis factor receptor superfamily, member 1a): marker via orthology, IEA based on TNFRSF1A (Hsa)
- Itgb1 (integrin beta 1 (fibronectin receptor beta)): marker via orthology, IEA based on ITGB1 (Hsa)
- Sele (selectin, endothelial cell): implicated via orthology, IEA based on SELE (Hsa)
- Agtr1b (angiotensin II receptor, type 1b): marker via orthology, IEA based on AGTR1 (Hsa)
- Otub1 (OTU domain, ubiquitin aldehyde binding 1): marker via orthology, IEA based on OTUB1 (Hsa)
- Tnf (tumor necrosis factor): marker via orthology, IEA based on TNF (Hsa)
- Ptgs1 (prostaglandin-endoperoxide synthase 1): implicated via orthology, IEA based on PTGS1 (Hsa)
- Ccl2 (C-C motif chemokine ligand 2): marker via orthology, IEA based on Ccl2 (Rno)
- Muc20 (mucin 20): implicated via orthology, IEA based on MUC20 (Hsa)
- Fabp1 (fatty acid binding protein 1, liver): marker via orthology, IEA based on FABP1 (Hsa)
- H2-Ab1 (histocompatibility 2, class II antigen A, beta 1): implicated via orthology, IEA based on HLA-DQB1 (Hsa)
- Mtr (5-methyltetrahydrofolate-homocysteine methyltransferase): implicated via orthology, IEA based on MTR (Hsa)
- Chga (chromogranin A): implicated via orthology, IEA based on CHGA (Hsa)
- Stat4 (signal transducer and activator of transcription 4): implicated via orthology, IEA based on STAT4 (Hsa)
- Ace (angiotensin I converting enzyme): implicated via orthology, IEA based on ACE (Hsa)
- Il1rn (interleukin 1 receptor antagonist): implicated via orthology, IEA based on IL1RN (Hsa)
- Add2 (adducin 2): implicated via orthology, IEA based on ADD2 (Hsa)
- Tlr9 (toll-like receptor 9): implicated via orthology, IEA based on TLR9 (Hsa)
- Timd6 (T cell immunoglobulin and mucin domain containing 6): marker via orthology, IEA based on HAVCR1 (Hsa)
- C3 (complement component 3): marker via orthology, IEA based on C3 (Hsa)
- Ccr6 (C-C motif chemokine receptor 6): marker via orthology, IEA based on CCR6 (Hsa)
- Tnfsf14 (tumor necrosis factor (ligand) superfamily, member 14): implicated, TAS (Tg(Lck-Tnfsf14)24Yxf) PMID:15067315
- Tnfrsf1b (tumor necrosis factor receptor superfamily, member 1b): marker via orthology, IEA based on TNFRSF1B (Hsa)
- Il1b (interleukin 1 beta): implicated via orthology, IEA based on IL1B (Hsa)
- Spry2 (sprouty RTK signaling antagonist 2): implicated via orthology, IEA based on SPRY2 (Hsa)
- Pla2g7 (phospholipase A2, group VII (platelet-activating factor acetylhydrolase, plasma)): implicated via orthology, IEA based on PLA2G7 (Hsa)
- Cxcr2 (C-X-C motif chemokine receptor 2): implicated via orthology, IEA based on CXCR2 (Hsa)
- Tlr1 (toll-like receptor 1): implicated via orthology, IEA based on TLR1 (Hsa)
- Ngf (nerve growth factor): implicated via orthology, IEA based on NGF (Hsa)
- B4galt1 (UDP-Gal:betaGlcNAc beta 1,4- galactosyltransferase, polypeptide 1): implicated, TAS (B4galt1<tm1Yiw>) PMID:17255313
- Agtr2 (angiotensin II receptor, type 2): implicated via orthology, IEA based on AGTR2 (Hsa) | marker via orthology, IEA based on AGTR2 (Hsa)
- Was (Wiskott-Aldrich syndrome): implicated, TAS (Was<tm1Sbs>) PMID:22079330
- Scgb1a1 (secretoglobin, family 1A, member 1): implicated via orthology, IEA based on SCGB1A1 (Hsa) | implicated, TAS (Scgb1a1<tm1Abm>) PMID:10470078
- Igf1r (insulin-like growth factor I receptor): implicated via orthology, IEA based on IGF1R (Hsa)
- Cd14 (CD14 antigen): implicated via orthology, IEA based on CD14 (Hsa)
- Il1a (interleukin 1 alpha): implicated via orthology, IEA based on IL1A (Hsa)

Disease: IgA glomerulonephritis
A glomerulonephritis characterized by build up of IgA antibody in the glomerulus.
Identifier: DOID:2986
Synonyms: Berger's disease; Berger's IgA or IgG nephropathy; Berger disease; Bergers Disease; focal glomerulonephritis; Glomerulonephritides, IGA
Parent terms: is a glomerulonephritis; is a autoimmune disease
